Organism: Homo sapiens
Source: Harmonizome dataset GO Biological Process Annotations
Set type: biological process
Association: gene-biological process associations from curated gene annotations
Measurement: association by literature curation

Genes (1):
- ANK2 (ankyrin 2)

Set: atrial cardiac muscle cell to av node cell communication
The process that mediates interactions between an atrial cardiomyocyte and its surroundings that contributes to the process of the atrial cardiomyocyte communicating with an AV node cell in cardiac conduction. Encompasses interactions such as signaling or attachment between one cell and another cell, between a cell and an extracellular matrix, or between a cell and any other aspect of its environment. (Gene Ontology, GO_0086066)
Link: http://amigo.geneontology.org/amigo/term/GO:0086066
